Regulator (lncRNA or gene): MIR181A2HG (MIR181A2 host gene)
Species: Homo sapiens
Database: LncTarD

Positively regulated targets (1):
- AKT2 (AKT serine/threonine kinase 2): Chronic hyperglycemia, ceRNA(miR-6832-5p;miR-6842-5p;miR-8056), cell proliferation(-);cell migration(-); PMID 33537821
